Organism: Homo sapiens
Source: Harmonizome dataset Pathway Commons Protein-Protein Interactions
Set type: interacting protein
Association: protein-protein associations from low-throughput or high-throughput protein-protein interaction data
Measurement: association by data aggregation

Genes (72):
ANP32A, APEX2, ARID1A, BATF3, BCAS2, BPTF, BRCA1, CCNA1, CCNA2, CDC25B, CDK2, COPS5, CSNK2A1, CUEDC2, DAP3, DDX54, DNAJC7, EP300, ESR1, FGFR2, FKBP4, FKBP5, GNAI1, HMGB1, HMGB2,
HSP90AA1, JDP2, KAT2B, KLF9, MAGEA11, MAPK1, MAPK3, NCOA1, NCOA2, NCOA3, NCOR1, NCOR2, NR0B1, PARP1, PIAS1, PIAS2, PIAS3, POU2F1, POU2F2, PPP5C, PRDM2, PRKDC, PRMT2, RBM23, RBM39,
RELA, RNF4, SMARCA1, SMARCD1, SMARCE1, SNW1, SORBS1, SP1, SRC, STAT3, STAT5A, STAT5B, STUB1, TAF1B, TDG, TRIM24, UBC, UBE3A, UBR5, XRCC5, XRCC6, ZBTB17

Set: PGR
progesterone receptor. This gene encodes a member of the steroid receptor superfamily. The encoded protein mediates the physiological effects of progesterone, which plays a central role in reproductive events associated with the establishment and maintenance of pregnancy. This gene uses two distinct promotors and translation start sites in the first exon to produce two isoforms, A and B. The two isoforms are identical except for the additional 165 amino acids found in the N-terminus of isoform B and mediate their own response genes and physiologic effects with little overlap. [provided by RefSeq, Jan 2011] (NCBI Entrez Gene Database, 5241)
Link: http://www.ncbi.nlm.nih.gov/gene/5241
